Transcription factor: RFX2 (regulatory factor X2)
Species: Homo sapiens
Database: ChEA3 tissue library, lung
Content: genes co-expressed with the factor in samples of this tissue

Co-expressed genes (300):
TTC21A CIMAP1B CFAP91 CFAP65 DRC3 CDHR3 DNAAF1 CFAP43 DNAI1 VWA3A CFAP52 CFAP70 RSPH1 LRRC71 DNAI2 TEKT2 CCDC40 LRRC46 SPAG8 ZBBX CFAP73 DLEC1 C6orf118 CIBAR2 CFAP45
DNALI1 VWA3B TMEM232 GAS2L2 C11orf16 SERPINI2 DRC1 TEKT1 CFAP57 ERICH3 TPPP3 PRR29 SPAG17 SAXO2 CCDC17 RP11-467J12.4 CIMAP3 ODAD2 KNDC1 FOXJ1 ECT2L TSNAXIP1 CFAP90 ODAD3 LRRC23
ODAD4 MAP3K19 FHAD1 SPAG6 MS4A8 RSPH4A CAPS DYNLT5 MAPK15 CFAP61 NEK10 C7orf57 FAM216B DNAH6 RABL2A TMEM231 MARCHF10 ADGB DNAH10 DCDC2B CFAP157 ZMYND10 CIMIP1 CCDC78 TTLL9
C1orf87 HSPD1P21 CFAP58 CFAP77 TSPAN19 HYDIN LDLRAD1 CDHR4 CCDC146 DNAAF3 CFAP276 PLEKHS1 RIBC1 CFAP46 SPEF1 DNAH12 FANK1 UBXN10 ODAD1 CROCC2 LRRIQ1 DNAJA4 MDH1B DNAH9 STOML3
SPATA18 CNGA4 SNTN NSUN7 WDR38 SAXO4 RAB36 DNAH3 DNAI7 NEK11 CCDC191 IFT172 CAPSL SPATS1 GPR162 CFAP44 SCGB1A1 MAP6 CR392000.1 RP1 CIMIP2B RSPH10B DRC9 CFAP263 PLEKHG7
CFAP100 RFX3 ARMC2 ANKRD66 HOATZ SPMIP6 SCNN1G WDR49 CFAP53 AK8 CROCC ARMC3 MORN5 CFAP206 PACRG NWD1 FRMPD2 CYP4X1 APOBEC4 C22orf15 CEP126 ROPN1L SLC44A4 LRRC4 CFAP126
DNAH7 DENND6B NEK5 CRY2 CCDC33 LRRC10B CFAP210 CLXN ALOX15 CFAP221 NCOA7 CD164L2 CMAHP CCDC39 DNAH1 LRRC18 OSCP1 CCDC181 ITPKC AK7 MROH9 EFHB EPPIN-WFDC6 CCDC60 TMEM67
LRGUK DYNLRB2 CRACDL ECRG4 DZIP1L WFDC6 OMG AKAP14 VNN3P CFAP47 FABP6 CCDC81 BEST4 DRC5 DYDC2 CHST9 TSGA10 CFAP144 SPEF2 CYP2F1 SEC14L3 DNAH2 FYB2 NME5 NEIL1
IQUB NHLRC4 DRC7 STMND1 CFAP119 DNAI3 IFT140 SGMS2 RPGR TUBA4B CES4A PZP CATSPERD CCDC187 TMEM190 FAM8A4P SLPI AGR3 CCDC74B CABCOCO1 NME9 ATP12A ST6GALNAC2 TSPAN1 DRC12
GNA14 KIF19 BCL6 CFAP99 BBOF1 MUC15 EFCAB10 MINDY4 BPIFB1 CFAP299 C21orf58 DYNLT4 WDR19 SPATA6 DNAJB13 GSTA2 ATF3 ZSCAN18 DNAH5 EFHC1 WDR93 TPPP C1QTNF8 TTLL10 LOC102723475
TEX26 ZNF440 BAIAP2 CCDC170 MORN1 ETS2 USP2 CCDC180 GSTA1 SLC25A25 MAPK10 TTLL3 CWH43 ATP2C2 CCDC157 USP43 ELF3 WDR90 SLC22A4 EZR DRC2 DEGS2 GIPR SAT1 RSPH10B2
ZNF474 ICAM4 ZDHHC1 ICAM1 SOCS2 ARMH1 KLK11 CYP4B1 ULK4 DMD CYP2A13 ZDHHC11 AGBL2 FAM227A TEKT4 RP11-409C19.2 JUN ANKMY1 LYPD2 PPOX PLK3 SPACA9 PTPRT LCA5 TRIB1
